# Stenosis

Organism: Homo sapiens
Source: DisGeNET, all sources
Class: Pathologic Function

Score 0.1 to 0.3 (3):
HMOX1, NOS1AP, MAGI1

Score below 0.1, mostly text-mined (16):
- VEGFA (vascular endothelial growth factor A)
- ADM (adrenomedullin)
- APOE (apolipoprotein E)
- CRP (C-reactive protein)
- CST3 (cystatin C)
- FGB (fibrinogen beta chain)
- LDLR (low density lipoprotein receptor)
- MMP9 (matrix metallopeptidase 9)
- MSH2 (mutS homolog 2)
- PECAM1 (platelet and endothelial cell adhesion molecule 1)
- PTPN11 (protein tyrosine phosphatase non-receptor type 11)
- CCL5 (C-C motif chemokine ligand 5)
- TGFB1 (transforming growth factor beta 1)
- TLR2 (toll like receptor 2)
- TLR4 (toll like receptor 4)
- NOD2 (nucleotide binding oligomerization domain containing 2)

UMLS: C1261287
